abnormality of renal resorption
Homo sapiens, Harmonizome dataset HPO Gene-Disease Associations

An abnormality of renal absorption. (Human Phenotype Ontology, HP_0011038)

Link: http://compbio.charite.de/hpoweb/showterm?id=HP:0011038
Set type: phenotype
Association: gene-phenotype associations by mapping disease genes to disease phenotypes
Measurement: association by data aggregation

Genes (18):
CEP290, CLCNKB, COA5, COX10, COX14, COX20, COX6B1, CTNS, FAH, FAM20A, FASTKD2, FGF23, GALNT3, HBB, KL, OCRL, PET100, TACO1
